Organism: Xenopus tropicalis
Source: Alliance of Genome Resources disease annotations
Evidence codes: IEA electronic annotation

Associated genes (3):
- fhit (fragile histidine triad): implicated via orthology, IEA based on Fhit (Mmu)
- mlh1 (mutL homolog 1): implicated via orthology, IEA based on MLH1 (Hsa)
- msh2 (mutS homolog 2): implicated via orthology, IEA based on MSH2 (Hsa)

Disease: Muir-Torre syndrome
A Lynch syndrome that is characterized by a propensity to develop cancers of the gastrointestinal tract, genitourinary tract, and skin that has material basis in mutations in DNA mismatch repair genes.
Identifier: DOID:0050465
Synonyms: CUTANEOUS SEBACEOUS NEOPLASMS AND KERATOACANTHOMAS, MULTIPLE, WITH GASTROINTESTINAL AND OTHER CARCINOMAS; MRTES; Muir-Torré syndrome
Parent terms: is a hereditary nonpolyposis colorectal cancer type 2; is a sebaceous gland neoplasm; is a Genetic Skin Diseases
